Organism: Homo sapiens
Source: DSigDB
Evidence: PubChem bioassay activity

Targets (1):
- MAT2A (methionine adenosyltransferase 2A)

Compound: DL-METHIONINE
